Organism: Homo sapiens
Source: TargetScanHuman 8.0
Method: default predictions from seed matches in 3' UTRs; a lower score predicts stronger repression

Cumulative weighted context++ score -0.4 or lower (27):
AC019171.1 AKR1D1 ARPP19 ATOSA BEND4 BRD10 CASP3 CFL2 CLDN11 EDEM3 GEMIN6 MED4 NDFIP1 NMB NRAS ONECUT2 PACRGL PPP1CC PRCC RASA1 RTL3 SLC25A3 SPRY1 TLDC2 TOMM34
TOMM70 ZBTB11

Score from -0.4 to -0.2 (89):
- PDE4B (phosphodiesterase 4B)
- NKX6-1 (NK6 homeobox 1)
- CNOT4 (CCR4-NOT transcription complex subunit 4)
- HNRNPA1 (heterogeneous nuclear ribonucleoprotein A1)
- NABP1 (nucleic acid binding protein 1)
- RDX (radixin)
- CISD1 (CDGSH iron sulfur domain 1)
- RPA4 (replication protein A4)
- DDX17 (DEAD-box helicase 17)
- RASSF4 (Ras association domain family member 4)
- PCLAF (PCNA clamp associated factor)
- TMEM239 (transmembrane protein 239)
- PCTP (phosphatidylcholine transfer protein)
- STRN3 (striatin 3)
- ARX (aristaless related homeobox)
- MTA1 (metastasis associated 1)
- RUBCNL (rubicon like autophagy enhancer)
- TOR1AIP2 (torsin 1A interacting protein 2)
- AKAP1 (A-kinase anchoring protein 1)
- TMEM65 (transmembrane protein 65)
- PIGA (phosphatidylinositol glycan anchor biosynthesis class A)
- MSI2 (musashi RNA binding protein 2)
- DNAJC27 (DnaJ heat shock protein family (Hsp40) member C27)
- CTDSPL2 (CTD small phosphatase like 2)
- PPP4R2 (protein phosphatase 4 regulatory subunit 2)
- SKIC3 (SKI3 subunit of superkiller complex)
- PLCXD3 (phosphatidylinositol specific phospholipase C X domain containing 3)
- EIF1AX (eukaryotic translation initiation factor 1A X-linked)
- GRM8 (glutamate metabotropic receptor 8)
- CRIM1 (cysteine rich transmembrane BMP regulator 1)
- SRSF7 (serine and arginine rich splicing factor 7)
- PTGER2 (prostaglandin E receptor 2)
- GSPT1 (G1 to S phase transition 1)
- LPGAT1 (lysophosphatidylglycerol acyltransferase 1)
- FBXL17 (F-box and leucine rich repeat protein 17)
- FAR1 (fatty acyl-CoA reductase 1)
- C6orf141 (chromosome 6 open reading frame 141)
- AFF4 (ALF transcription elongation factor 4)
- PRKAA2 (protein kinase AMP-activated catalytic subunit alpha 2)
- NDUFC1 (NADH:ubiquinone oxidoreductase subunit C1)
- JARID2 (jumonji and AT-rich interaction domain containing 2)
- NSUN4 (NOP2/Sun RNA methyltransferase 4)
- TBC1D9 (TBC1 domain family member 9)
- NPAT (nuclear protein, coactivator of histone transcription)
- CSNK1A1 (casein kinase 1 alpha 1)
- ZNF638 (zinc finger protein 638)
- PDK3 (pyruvate dehydrogenase kinase 3)
- PAPPA (pappalysin 1)
- LRRC4 (leucine rich repeat containing 4)
- SNRNP70 (small nuclear ribonucleoprotein U1 subunit 70)
- BMF (Bcl2 modifying factor)
- FRS3 (fibroblast growth factor receptor substrate 3)
- PPP2R2C (protein phosphatase 2 regulatory subunit Bgamma)
- RAD54B (RAD54 homolog B)
- EPB41L4B (erythrocyte membrane protein band 4.1 like 4B)
- CUL4B (cullin 4B)
- TXNRD1 (thioredoxin reductase 1)
- C1orf52 (chromosome 1 open reading frame 52)
- FGF14 (fibroblast growth factor 14)
- AURKA (aurora kinase A)
- FMO2 (flavin containing dimethylaniline monoxygenase 2)
- LHX1 (LIM homeobox 1)
- ZNF706 (zinc finger protein 706)
- VAMP7 (vesicle associated membrane protein 7)
- NCBP2 (nuclear cap binding protein subunit 2)
- FGF10 (fibroblast growth factor 10)
- CAPZA1 (capping actin protein of muscle Z-line subunit alpha 1)
- HNRNPUL2 (heterogeneous nuclear ribonucleoprotein U like 2)
- SPCS2 (signal peptidase complex subunit 2)
- HMG20A (high mobility group 20A)
- IPO5 (importin 5)
- PGM3 (phosphoglucomutase 3)
- MPRIP (myosin phosphatase Rho interacting protein)
- APPL1 (adaptor protein, phosphotyrosine interacting with PH domain and leucine zipper 1)
- ZC3H12C (zinc finger CCCH-type containing 12C)
- C3orf38 (chromosome 3 open reading frame 38)
- AK4 (adenylate kinase 4)
- GAN (gigaxonin)
- PABIR1 (PP2A Aalpha (PPP2R1A) and B55A (PPP2R2A) interacting phosphatase regulator 1)
- SPR (sepiapterin reductase)
- TUBB2A (tubulin beta 2A class IIa)
- DLX3 (distal-less homeobox 3)
- ARHGEF9 (Cdc42 guanine nucleotide exchange factor 9)
- CASD1 (CAS1 domain sialic acid O acetyltransferase 1)
- ELMOD1 (ELMO domain containing 1)
- IL21R (interleukin 21 receptor)
- CORO2A (coronin 2A)
- TSN (translin)
- EPSTI1 (epithelial stromal interaction 1)

Score weaker than -0.2, or not scored (334):
ESCO1, ZMAT3, NFYA, ABAT, TMEM185B, NAA50, PICALM, SNAP25, ROCK1, INSC, ADAM12, DHDDS, KDM5A, COA4, TEX261, ATXN1, THRB, MAGED1, AGO1, LHX9, TNKS2, EMSY, SLC25A12, STRN, KAT6A,
FUBP1, UBE2B, SRSF10, TOMM20, PANK2, PAPOLG, SMARCD1, CNIH4, MFSD6, MTF1, TRPM7, BLOC1S5, PP13439, ANKRD17, RPRD2, ABCA13, SAP30L, TLR4, ELK4, SYT1, AGFG1, PDPK1, JAKMIP2, ZC3H7A, IGF2BP1,
IRS1, QKI, METTL8, NR2C2, RORB, SPATA13, PRRG4, CS, EIF2S2, NUP37, FBXL16, LRATD2, BCLAF1, PAIP2B, CMTM4, LDLRAD4, ANKS1B, MAP3K2, NXN, CLIP2, WAC, IGSF3, P2RY2, RRP15, TIMM8A,
LDAF1, PSMA5, ENPP6, DGKB, WASF2, CAMK2D, CHST7, HYCC2, SLC4A4, RUNX1T1, SP8, BCOR, QTMAN, SIRPA, DCPS, PIPOX, ATXN3, PFKFB2, ENTPD1, ELAVL2, DDA1, ARHGAP26, ABI2, GLIPR1, RPS6KA3,
KNTC1, KCMF1, TBC1D30, UHMK1, YTHDF2, CPEB4, LZIC, SERTAD4, GAS7, GNAQ, ENAH, ELK3, NCS1, XIAP, HNRNPDL, LARP4B, ZNF470, ZNF404, APBB2, MSL2, KRAS, SYT14, UBE2O, TUBB, DDI2,
MATCAP1, GHR, UBN2, CLCN3, ZC3H12A, NIPBL, VAT1L, ZNF609, SFMBT1, FGF13, FZD8, ATP8A2, CASP8, NFIB, TRAF6, GJC1, KIF1C, USP49, RASAL2, KIAA0753, NHLRC2, DRGX, SPTY2D1, PTAR1, NPHP3,
MED13, SAMD12, OCIAD1, WDR7, RIPK1, FRRS1L, ZNF106, CYRIB, BACH2, MELK, FBXL4, MEF2C, SSR3, MAP3K12, KPNA4, ARL4C, SH2D4B, RORA, IL6ST, CHD7, NUFIP2, PGBD1, GCNT2, CDC73, TAX1BP1,
MGAT5, VMP1, USP47, CDCA7, CHD2, ASAP1, SH3BP4, GOSR1, GSE1, SNAP91, GPRIN3, IREB2, CUL3, XRN1, SGIP1, PTPRB, SOX6, NCAM1, VEZF1, ARMC8, PCGF5, NCBP3, FNIP2, PLXNC1, CRYZ,
PLCL1, PPT1, GPBP1, SOX4, ENOSF1, EIF3M, STAM2, NLE1, NPFFR1, EGFR, RERE, PRKD1, SUB1, H1-0, EPS8, SP3, SKIDA1, BEND3, APPBP2, S1PR2, KANSL1, NAA60, KIF3C, HSBP1, MEIS2,
RAB6B, TMEM106B, ITGB5, MTOR, ISCA2, SPATS2L, ZNF652, CEP15, CNOT6L, GNAT1, TTBK2, KAT7, NRG2, MCMBP, BTG2, CORO1C, HNRNPA0, CYP7B1, G6PC3, POLR3H, DCUN1D1, LONRF3, ATAD2B, SLC10A2, AP5M1,
TOPBP1, ABCA9, PANK3, MXI1, CPNE4, MYO1F, SLC8A2, PLXNA1, TTC9, ABITRAM, ZBTB10, TPRG1, AFF3, TBC1D13, RIC3, PPTC7, NR3C2, TRAM2, SRSF1, KDM2A, ZNF462, SEPHS1, PDCD4, SREK1, ZNF398,
SCOC, DUSP16, PDGFRA, ARB2A, BTBD3, MEF2D, ERCC6L2, ESS2, GID8, THAP2, POLQ, RPS14, SUPT16H, HOXA13, RPRD1B, CD109, PRUNE2, NCKAP1, AQP6, CAPRIN1, CACNA1C, HDIP1, OPA1, BTG1, CTH,
HMGB2, MITF, SND1, MLLT6, ACSL3, AGO3, MAP7, SLC18A2, BCLAF3, ARHGAP35, FRK, SPIRE1, ARGLU1, SBNO1, RFC5, TSC22D2, DMBT1, FCHSD2, C11orf87, CDK20, DTX1, LEF1, ZCCHC14, ANKRD13C, MEIS1,
RP11-766F14.2, KCNJ15, PRCP, ZNF654, KCNJ10, SESN3, ARHGAP5, FLRT2, CPLX1

microRNA family: miR-421 (seed UCAACAG)
Members: hsa-miR-421 AUCAACAGACAUUAAUUGGGCGC
